Trichechus manatus: curated Gene Ontology annotations
Source: UniProt-GOA
Evidence codes: ISS sequence or structural similarity

11-cis retinal binding (molecular function, GO:0005502)
- RHO (Rhodopsin): enables, ISS

G protein-coupled photoreceptor activity (molecular function, GO:0008020)
- RHO: enables, ISS

membrane (cellular component, GO:0016020)
- RHO: located in, ISS

photoreceptor disc membrane (cellular component, GO:0097381)
- RHO: located in, ISS

photoreceptor inner segment membrane (cellular component, GO:0060342)
- RHO: located in, ISS

photoreceptor outer segment membrane (cellular component, GO:0042622)
- RHO: located in, ISS

plasma membrane (cellular component, GO:0005886)
- RHO: located in, ISS

G protein-coupled opsin signaling pathway (biological process, GO:0016056)
- RHO: involved in, ISS

absorption of visible light (biological process, GO:0016038)
- RHO: involved in, ISS

phototransduction, visible light (biological process, GO:0007603)
- RHO: involved in, ISS

transducin-mediated opsin signaling pathway (biological process, GO:0141190)
- RHO: involved in, ISS
